histone dopaminyltransferase activity
Bos taurus, Gene Ontology annotations

Catalysis of the reaction: dopamine + L-glutaminyl-[histone] = 5-dopaminyl-L-glutamyl-[histone] + NH4+.

Identifier: GO:0120297
Parent terms: is a peptide dopaminyltransferase activity; is a histone modifying activity
Aspect: molecular function
Evidence codes: IEA electronic annotation; ISS sequence or structural similarity

Genes annotated directly (1):
- TGM2 (transglutaminase 2): enables, IEA; ISS
